GO term: IPAF inflammasome complex
Species: Xenopus tropicalis
Database: Gene Ontology annotations
Description: An inflammasome complex that consists of three components, IPAF, NAIP and caspase-1, and includes among its functions the sensing of flagellin derived from Legionella pneumophila, Salmonella typhimurium, Pseudomonas aeruginosa and Shigella flexneri.
Identifier: GO:0072557
Parent terms: is a canonical inflammasome complex
Aspect: cellular component
Evidence codes: IBA biological aspect of ancestor

Genes annotated directly (3):
- casp1 (caspase 1): part of, IBA
- LOC116406436: part of, IBA
- naip (NLR family apoptosis inhibitory protein): part of, IBA
